# hsa-miR-4739

Organism: Homo sapiens
Source: Harmonizome dataset TargetScan Predicted Conserved microRNA Targets
Set type: microRNA
Association: target gene-microRNA associations predicted using conserved miRNA seed sequences
Measurement: association by computational motif search

Genes (291):
ABCG4, NIT1, DOP1B, ATP6V0D1, ARL5A, NGF, OPA3, DTX1, DLGAP4, NDST2, ADAMTS4, SWT1, PIANP, PHF8, GAL3ST3, OTULIN, LRRC20, SAMD4A, BAHD1, HOXC10, TTC4, BZW1, TGOLN2, C5orf63, DCAF11,
ABHD4, UBE2D3, TTLL4, GABARAP, KLHL9, DLG3, PTPRO, CCL11, RUNX1T1, PRKAR1A, GPC6, CXCR2, C20orf96, PARM1, IL2RG, MEF2D, DHX15, KCTD16, SLMAP, TNRC6B, ERLIN2, RPRD2, UBE2Q1, FBXO27, RASSF5,
SLC30A7, DMBX1, SUPT5H, CBX5, ACVR2A, DAPK1, ANTXR1, RTKN, DDN, SUSD6, QKI, MBD6, OSCAR, ZMYM3, SLC26A9, MTA2, C12orf43, SYNGR3, SURF4, CCDC87, KCNC4, CTXN1, UBE3A, CDCA5, GATAD2B,
LRRC59, NOVA2, NHLH1, DMWD, NRIP3, SLC2A3, SMARCD1, TPM3, HPCA, RNASEH2C, NAV2, TUFT1, IKBKE, IMPDH1, ITM2C, UPK2, ARHGDIB, VAPB, GUCA1A, MYH14, MNT, CXCR3, CADM3, DUSP16, ATP1B2,
XKR8, TIMP3, COXFA4L2, PRAF2, CEP128, ENOX2, MARCHF10, F11R, NLGN3, TTC1, DLX3, FOXO4, SFXN2, KCNE5, LY6G5C, CMTM4, GGCX, BARX2, SINHCAF, C2CD2L, WNT1, CDK2AP2, JPH4, MARK2, IFFO2,
RETREG2, SLC22A17, ERF, ANKRD23, PPP2R5D, ARK2C, FRAT1, ABI3BP, KIAA1210, CACNA1E, VEGFA, PIGR, ZNF710, EFNA3, AP2A1, PMM2, GALNT16, PCIF1, ACADSB, MYRF, BICDL1, ASB15, KRTAP10-9, ITGAL, ITGA5,
ELF3, FAM131B, DLGAP2, SMTNL2, LASP1, TMPPE, RHBDL3, HSPBP1, ABLIM1, SMG5, BCAM, EBF4, DEDD, FXR2, ATOSB, RASL10B, AGBL5, SUFU, HTT, THTPA, ARHGAP19, ELFN2, KCNK15, TFEB, GALNT6,
ORAI3, ELL, PICK1, SEPTIN3, AIF1L, TRIM3, TPPP3, LENG8, PTPN3, ATOH8, CSNK1G1, HRH3, NR1H2, DBP, HOXC6, CACNG4, TSPAN9, TNS1, IGFBP5, PGAM1, FKBP8, EFNB1, TEKTL1, AGFG2, ZNF541,
TTYH2, BCL2L1, VCP, CHRM1, DNAJB2, PDLIM5, CBX6, UQCC1, PIK3R3, ZBTB7B, MED13, PSD3, STARD3, SPOCK2, SYP, RGS3, GNB4, KRT80, MVB12B, GLIS2, MED1, GNAT1, SZRD1, TOMM40, RAB11B,
AKT3, PAX8, AGRN, CDC42SE1, NOL4L, KPNA6, AGAP2, ANKRD52, CDH24, ST7L, ATXN7L3, BSN, TEAD3, MMP19, SLC17A5, RBMS1, SYT11, IQSEC2, PAPPA, MLEC, DUSP7, BTBD9, SOX13, TBC1D13, SYT13,
CSRNP3, MAP3K3, PRR3, HELZ2, IDS, SSPN, FOXP4, VAX1, ADGRL1, ANKRD28, ARC, WDTC1, CYB5R5, GPR173, MSI1, TAP2, ZFX, LZTS1, CBX2, MAFG, ATXN1, C6orf89, WASF2, GIGYF2, NFIX,
CNP, ASIC1, KATNIP, RNF222, CHTF8, VPS53, STIMATE, FRS2, KSR2, KCNA6, LYNX1, MTMR3, NMT1, CTDSP2, POU2F1, LDLRAD2

Link: http://www.targetscan.org/cgi-bin/targetscan/vert_70/targetscan.cgi?mirg=hsa-miR-4739
